GO term: kinetochore adaptor activity
Species: Bos taurus
Database: Gene Ontology annotations
Description: The binding activity of a protein that brings the kinetochore and another molecule into contact, permitting those molecules to function in a coordinated way.
Identifier: GO:0140483
Parent terms: is a protein-macromolecule adaptor activity
Aspect: molecular function
Evidence codes: IEA electronic annotation

Genes annotated directly (1):
- NDC80 (NDC80 kinetochore complex component): enables, IEA
